GO term: non-membrane spanning protein tyrosine kinase activity
Species: Xenopus tropicalis
Database: Gene Ontology annotations
Description: Catalysis of the reaction: ATP + protein L-tyrosine = ADP + protein L-tyrosine phosphate by a non-membrane spanning protein.
Identifier: GO:0004715
Parent terms: is a protein tyrosine kinase activity
Aspect: molecular function
Evidence codes: IBA biological aspect of ancestor; IEA electronic annotation; ISS sequence or structural similarity

Genes annotated directly (3):
- LOC101731824 (uncharacterized LOC101731824): enables, IBA
- LOC100493453 (uncharacterized LOC100493453): enables, IBA
- melk (maternal embryonic leucine zipper kinase): enables, ISS

Genes annotated directly: enables, IEA; IBA (23):
itk, src, lck, csk, ptk6, yes1, tec, LOC101733045, jak2, jak3, btk, frk, matk, fgr, jak1, hck, LOC100491469, blk, lyn, tyk2, fyn, pkdcc.2, pkdcc

Genes annotated directly: enables, IEA (18):
- ptk2b (protein tyrosine kinase 2 beta)
- wee1 (WEE1 G2 checkpoint kinase)
- wee2 (WEE2 oocyte meiosis inhibiting kinase)
- zap70 (zeta chain of T cell receptor associated protein kinase 70)
- abl2 (ABL proto-oncogene 2, non-receptor tyrosine kinase)
- syk (spleen tyrosine kinase)
- fes (FES proto-oncogene, tyrosine kinase)
- LOC100491133 (tyrosine-protein kinase SRK3)
- abl1 (ABL proto-oncogene 1, non-receptor tyrosine kinase)
- fer (fer (fps/fes related) tyrosine kinase)
- eif2ak3 (eukaryotic translation initiation factor 2 alpha kinase 3)
- mtor (mechanistic target of rapamycin kinase)
- stk16 (serine/threonine kinase 16)
- tnk2 (tyrosine kinase, non-receptor, 2)
- srms.2 (tyrosine-protein kinase Srms gene 2)
- styk1 (serine/threonine/tyrosine kinase 1)
- ptk2 (protein tyrosine kinase 2)
- baz1b (bromodomain adjacent to zinc finger domain 1B)
